PIWIL4 (Homo sapiens): relations recorded in curated interaction databases

PIWIL4 interacts with AARSD1 (IntAct) [PMID 25036637]; AGO2 (IntAct) [PMID 14749716]; BEND3 (BioGRID) [PMID 33961781]; CACYBP (IntAct) [PMID 25036637]; CSTA (IntAct/BioGRID) [PMID 24981860]; DCD (IntAct/BioGRID) [PMID 24981860]; DDX39A (BioGRID) [PMID 32393512]; DICER1 (IntAct/BioGRID/HPRD) [PMID 12906857, 14749716]; FABP5 (IntAct/BioGRID) [PMID 24981860]; FCHO1 (BioGRID) [PMID 33961781]; FKBP5 (IntAct) [PMID 25036637]; FKBP6 (IntAct) [PMID 25036637]; H1-5 (IntAct/BioGRID) [PMID 30021884]; HSP90AA1 (IntAct) [PMID 14749716, 25036637]; KPRP (IntAct/BioGRID) [PMID 24981860]; NEK4 (IntAct/BioGRID) [PMID 25798074]; NUDC (IntAct) [PMID 25036637]; NUDCD3 (IntAct) [PMID 25036637]; PCDHGA9 (BioGRID) [PMID 33961781]; PRSS1 (IntAct/BioGRID) [PMID 24981860]; PTGES3 (IntAct) [PMID 25036637]; PTGES3L-AARSD1 (IntAct) [PMID 25036637]; RELA (BioGRID) [PMID 25331947]; SUGT1 (IntAct) [PMID 25036637]; TDRKH (BioGRID) [PMID 33961781].
PIWIL4 interacts with VHL (BioGRID) [PMID 35205757].